Organism: Pseudomonas aeruginosa PAO1
Source: Gene Ontology annotations
Aspect: biological process
Evidence codes: IBA biological aspect of ancestor; IEA electronic annotation

Genes annotated directly (1):
- radA: involved in, IBA; IEA

Genes annotated directly: involved in, IBA (10):
ruvB, PA0787, recB, recF, PA1405, recA, uvrD, PA1372, recR, rep

Further genes annotated to more specific terms (2):
recC, recD

GO term: recombinational repair
A DNA repair process that involves the exchange, reciprocal or nonreciprocal, of genetic material between the broken DNA molecule and a homologous DNA region.
Identifier: GO:0000725
Parent terms: is a DNA repair; is a DNA recombination
Child terms with annotated genes: double-strand break repair via homologous recombination (3)
